GO term: oxidoreductase activity, acting on peroxide as acceptor
Species: Pseudomonas aeruginosa PAO1
Database: Gene Ontology annotations
Description: Catalysis of an oxidation-reduction (redox) reaction in which the peroxide group acts as a hydrogen or electron acceptor.
Identifier: GO:0016684
Parent terms: is a oxidoreductase activity
Child terms with annotated genes: peroxidase activity (26)
Aspect: molecular function
Evidence codes: IEA electronic annotation

Genes annotated directly (1):
- tpx (2-Cys peroxiredoxin): enables, IEA

Further genes annotated to more specific terms (25):
- ahpC (alkyl hydroperoxide reductase)
- ahpF (alkyl hydroperoxide reductase)
- bcp (bacterioferritin comigratory protein)
- ccmC (heme exporter protein CcmC)
- ccmF (cytochrome c-type biogenesis protein CcmF)
- ccpA
- katA (catalase)
- katB (catalase)
- katE (catalase HPII)
- osmC (osmotically inducible protein OsmC)
- PA0007 (hypothetical protein)
- PA0118 (hypothetical protein)
- PA0838 (glutathione peroxidase)
- PA0848 (alkyl hydroperoxide reductase)
- PA1287 (glutathione peroxidase)
- PA1940 (hypothetical protein)
- PA1941 (hypothetical protein)
- PA2077 (hypothetical protein)
- PA2078 (hypothetical protein)
- PA2765 (hypothetical protein)
- PA2826 (glutathione peroxidase)
- PA3450 (antioxidant protein)
- PA3529 (peroxidase)
- PA4371 (hypothetical protein)
- snr1 (cytochrome C Snr1)
